Organism: Saccharomyces cerevisiae
Source: YeastCyc, ConsensusPathDB

Genes (4):
- DCI1 (putative dodecenoyl-CoA isomerase DCI1)
- ECI1 (dodecenoyl-CoA isomerase)
- POX1 (acyl-CoA oxidase)
- SPS19 (2,4-dienoyl-CoA reductase (NADPH))

Pathway: fatty acid beta-oxidation V (unsaturated, odd number, di-isomerase-dependent)
